Organism: Homo sapiens
Source: Enrichr library DisGeNET
Set type: genes associated with a disease
Resource: https://www.disgenet.org

Genes (90):
ABO ACE AGTR1 ALB ANK2 APOA1 APOE ARR3 ATM BDNF C20orf181 CASR CASZ1 CDK6 CRP CXADR CXADRP1 CXCR3 CYP2B6 CYP2B7P DECR1 EDN1 EDNRA ENO2 F2
F5 F7 FGA FGF13 FGF2 FOXF2 HDAC9 HTR4 ICAM1 IL17C IL1B IL1RN IL21 IL22 IL6 IRF1 ITGA2B ITGAV ITGB3 KCNK3 LPA LRCH1 MMP12 MTHFR NKX2-5
NOS2 NR1I3 PAOX PDE3A PDE4D PF4 PGR-AS1 PITX2 PLA2G7 PLAT PLAU PPBP PRKAA2 PRKAR1A PRNP PRPF8 PTGS2 RGS7 RXRA S100A1 S100B SELP SERPINE1 SH2B3 SH3PXD2A
SLC33A1 SMOX SOD1 SPG7 TBX3 TGFB1 TNF TRIM13 TSPAN2 UCP2 VKORC1 VWF WNT2B ZCCHC14 ZFHX3

Gene list: Acute Cerebrovascular Accidents
